Organism: Mus musculus
Source: miEAA, miRTarBase mature

microRNAs (8):
mmu-miR-374b-5p mmu-miR-5101 mmu-miR-3101-5p mmu-miR-568 mmu-miR-17-5p mmu-miR-758-3p mmu-miR-509-3p mmu-miR-301b-3p

microRNA set: Frmpd4
